Set: PMC2440410__F3
Species: Homo sapiens
Database: Harmonizome dataset PFOCR Pathway Figure Associations 2023
Description: Regulation of post-cushion valve maturation to thin fibrous leaflets also includes EGF receptor signalling in addition to differential signalling of the pathways in c (Pathway Figure Optical Character Recognition, )
Study: PMC2440410
Link: https://pfocr.wikipathways.org/figures/PMC2440410__F3.html
Set type: pathway

Genes (14):
- SMAD1 (SMAD family member 1)
- EGF (epidermal growth factor)
- SMAD4 (SMAD family member 4)
- SMAD6 (SMAD family member 6)
- BMP4 (bone morphogenetic protein 4)
- ERBB2 (erb-b2 receptor tyrosine kinase 2)
- SMAD2 (SMAD family member 2)
- EGFR (epidermal growth factor receptor)
- SMAD5 (SMAD family member 5)
- HBEGF (heparin binding EGF like growth factor)
- ERBB4 (erb-b2 receptor tyrosine kinase 4)
- ERBB3 (erb-b2 receptor tyrosine kinase 3)
- BMP2 (bone morphogenetic protein 2)
- SMAD3 (SMAD family member 3)
